microRNA set: mir-1322
Species: Homo sapiens
Database: miEAA, miRBase Family precursor

microRNAs (1):
- hsa-mir-1322
